microRNA set: positive regulation of sodium ion transmembrane transport
Species: Homo sapiens
Database: miEAA, miRPathDB GO Biological process mature

microRNAs (3):
hsa-miR-16-5p, hsa-miR-3191-5p, hsa-miR-503-5p
